# NCEH1

Organism: Homo sapiens
Source: Enrichr library BioPlex 2017
Set type: proteins that physically interact with the named protein or belong to its complex
Resource: http://bioplex.hms.harvard.edu/

Genes (35):
ALG9, AMIGO1, BTN2A2, C1QL1, CANT1, CANX, CCPG1, CD151, CD1E, DIPK1A, EIF2AK3, EVI2A, FAM177A1, GALNT7, GLB1L2, HYAL2, ITGA7, ITPRIP, LMF2, LRRC3, LYPD3, MTFP1, NRN1, PGAP1, POMT1,
SCARB1, ST3GAL6, ST6GALNAC3, STAM, TMEM231, TMEM38A, TMTC3, UGT3A2, UGT8, ZNRF1
